Organism: Homo sapiens
Source: DISEASES (Jensen lab), knowledge channel; confidence from 1 to 5

Genes annotated directly (1):
- MPV17 (mitochondrial inner membrane protein MPV17): confidence 5, MedlinePlus

Term: mitochondrial DNA depletion syndrome 6
A mitochondrial DNA depletion syndrome that is characterized by infantile onset of progressive liver failure, often leading to death in the first year of life, and has material basis in autosomal recessive inheritance of homozygous or compound heterozygous mutation in the mitochondrial inner membrane protein MPV17 gene on chromosome 2p23.
Identifier: DOID:0080125
Synonyms: mitochondrial DNA depletion syndrome 6 (hepatocerebral type); MPV17-associated hepatocerebral MDS; MPV17-related hepatocerebral mitochondrial DNA depletion syndrome; MPV17-RELATED MITOCHONDRIAL DNA MAINTENANCE DEFECT; MTDPS6; Navajo familial neurogenic arthropathy
Parent terms: is a autosomal recessive disease; is a mitochondrial DNA depletion syndrome; is a liver disease; is a peripheral nervous system disease; is a Nervous System Heredodegenerative Disorders
